Organism: Mus musculus
Source: CellMarker 2.0
Tissue: Bone marrow
Condition: normal

Marker genes (3):
- Ly6a (lymphocyte antigen 6 family member A): reported as Sca-1; experiment (PMID 29105393)
- Pecam1 (platelet/endothelial cell adhesion molecule 1): experiment (PMID 29105393)
- Vim (vimentin): experiment (PMID 29105393)

Cell type: Blastema cell, Bone marrow
Cell Ontology: CL:0000354
Papers: Isolation, Characterization and Osteogenic Potential of Mouse Digit Tip Blastema Cells in Comparison with Bone Marrow-Derived Mesenchymal Stem Cells In Vitro. Cell journal 2017 (PMID 29105393)
